Organism: Mus musculus
Source: miEAA, NPInter mature

microRNAs (4):
mmu-miR-135b-5p, mmu-miR-135a-5p, mmu-miR-486a-5p, mmu-miR-384-3p

microRNA set: Gm12905
